Organism: Homo sapiens
Source: miEAA, miRTarBase mature

microRNAs (2):
hsa-miR-421 hsa-let-7a-3p

microRNA set: SENP7
